Set: MP:0006323 abnormal extraembryonic mesoderm development
Species: Mus musculus
Database: Enrichr library MGI Mammalian Phenotype 2017
Set type: genes associated with a phenotype

Genes (12):
- Nodal (nodal growth differentiation factor)
- Ugdh (UDP-glucose dehydrogenase)
- Bmp4 (bone morphogenetic protein 4)
- Wasl (WASP like actin nucleation promoting factor)
- Itga5 (integrin alpha 5 (fibronectin receptor alpha))
- Ctdnep1 (CTD nuclear envelope phosphatase 1)
- Htt (huntingtin)
- Tln1 (talin 1)
- Zfp568 (zinc finger protein 568)
- Kdr (kinase insert domain protein receptor)
- Sumo2 (small ubiquitin-like modifier 2)
- F3 (coagulation factor III, tissue factor)
